Phenotype: RNA accumulation: decreased (nicotinamide)
Species: Saccharomyces cerevisiae S288C
Database: Saccharomyces Genome Database phenotype annotations
Parent terms: is a RNA accumulation: decreased

Genes whose perturbation gives this phenotype (1):
- PNC1 (nicotinamidase): overexpression, classical genetics, PNC1 overexpression restores transcriptional repression that is derepressed by treatment with nicoti PMID:14729974
